Organism: Drosophila melanogaster
Source: Gene Ontology annotations
Aspect: biological process
Evidence codes: IMP mutant phenotype; TAS traceable author statement

Genes annotated directly (5):
- iav (inactive): involved in, IMP PMID:32649914
- nan (nanchung): involved in, IMP PMID:19279630; IMP PMID:32649914
- nompC (no mechanoreceptor potential C): involved in, TAS PMID:14624845
- pain (painless): involved in, TAS PMID:14624845
- Tmc (Transmembrane channel-like): involved in, IMP PMID:27478019; IMP (regulates egg-laying behavior) PMID:31184585; IMP PMID:32649914

Further genes annotated to more specific terms (8):
brv1, Dscam1, Fmr1, hmw, ppk, ppk19, ppk26, rpk

GO term: detection of mechanical stimulus involved in sensory perception
The series of events in which a mechanical stimulus is received and converted into a molecular signal as part of sensory perception.
Identifier: GO:0050974
Synonyms: sensory detection of mechanical stimulus; sensory detection of mechanical stimulus during sensory perception; sensory perception, sensory detection of mechanical stimulus; sensory perception, sensory transduction of mechanical stimulus; sensory transduction of mechanical stimulus; sensory transduction of mechanical stimulus during sensory perception
Parent terms: is a detection of stimulus involved in sensory perception; is a detection of mechanical stimulus; part of sensory perception of mechanical stimulus
Child terms with annotated genes: detection of mechanical stimulus involved in sensory perception of sound (3); detection of mechanical stimulus involved in sensory perception of pain (5); detection of mechanical stimulus involved in sensory perception of touch (5)
